Set: Tyrosine metabolism
Species: Danio rerio
Database: FishEnrichr library KEGG 2019
Set type: genes taking part in a curated pathway

Genes (32):
comta got2b fahd1 mif aldh3b1 epx adh5 maoa aox5 tyrp1a ddc comtb tyrp1b got1 si:ch211-127i16.2 gstz1 dbh aox6 aldh1a3 th hpdb dct tyr aldh3b4 aoc2
got2a hpda il4i1 hgd tat tpo fah
